# DG_202, allen brain

Organism: Homo sapiens
Source: Human Reference Atlas ASCT+B tables
Organ: allen brain
References: Siletti, Kimberly et al. 2022. "Transcriptomic diversity of cell types across the adult human brain." bioRxiv. https://doi.org/10.1101/2022.10.12.511898; https://doi.org/10.1101/2022.10.12.511898

Gene markers (3):
TTR RP11-719N9.1 ADRA1A

Located in: hippocampal gyrus (formation)
